Phenotype: abnormal ethmoid region
Species: Xenopus laevis
Database: Xenbase phenotype annotations
Description: Abnormality of ethmoid region.
Identifier: XPO:0100460
Synonyms: abnormality of ethmoid region

Genes whose perturbation gives this phenotype (4):
- htra1.L (htra serine peptidase 1 L homeolog): mRNA injection PMID:38634469
- htra1.S (htra serine peptidase 1 S homeolog): mRNA injection PMID:38634469
- serpine2.L (serpin peptidase inhibitor, clade E (nexin, plasminogen activator inhibitor type 1), member 2 L homeolog): morpholino injection PMID:38634469
- serpine2.S (serpin peptidase inhibitor, clade E (nexin, plasminogen activator inhibitor type 1), member 2 S homeolog): morpholino injection PMID:38634469
